Organism: Drosophila melanogaster
Source: FlyBase gene groups

Members (26):
- MED16
- MED7
- MED17
- MED6
- MED1
- MED10
- MED15
- MED24
- MED22
- MED9
- MED20
- MED25
- MED8
- MED26
- MED31
- MED30
- MED14
- MED28
- MED19
- MED27
- MED21
- ix (intersex)
- MED11
- MED23
- MED4
- MED18

Gene group: Mediator core complex (MED)
Identifier: FBgg0000359
Parent terms: subgroup of Mediator complexes (MEDC)
